Organism: Homo sapiens
Source: Harmonizome dataset Rummagene Transcription Factor Associations 2026
Set type: transcription factor
Association: gene-transcription factor associations from automated text-mining of biomedical literature
Measurement: association by text-mining

Genes (15):
B2M BBLN C12orf75 CD74 CPE CSF3R DGAT2 FCAR FLT1 HS6ST2 MAP3K8 MMP16 MMP8 TTC8 WNK1

Gene set: PMC11481653-mmc33.pdf-145-ETS2_ETS2
Study: PMC11481653
